GO term: ascending aorta morphogenesis
Species: Mus musculus
Database: Gene Ontology annotations
Description: The process in which the anatomical structures of the ascending aorta are generated and organized. The ascending aorta is the portion of the aorta in a two-pass circulatory system that lies between the heart and the arch of aorta. In a two-pass circulatory system blood passes twice through the heart to supply the body once.
Identifier: GO:0035910
Parent terms: is a anatomical structure morphogenesis; part of ascending aorta development; part of aorta morphogenesis
Aspect: biological process
Evidence codes: IMP mutant phenotype

Genes annotated directly (4):
- Hes1 (hes family bHLH transcription factor 1): involved in, IMP PMID:19609448
- Tgfb2 (transforming growth factor, beta 2): involved in, IMP PMID:9217007
- Hey2 (hairy/enhancer-of-split related with YRPW motif 2): involved in, IMP PMID:12372254
- Sox4 (SRY (sex determining region Y)-box 4): involved in, IMP PMID:16109771
